Organism: Drosophila melanogaster
Source: Gene Ontology annotations
Aspect: biological process
Evidence codes: IBA biological aspect of ancestor; IEA electronic annotation; IMP mutant phenotype; ISS sequence or structural similarity; NAS non-traceable author statement

Genes annotated directly (5):
- NaCP60E (Na channel protein 60E): involved in, NAS PMID:10798390; IEA
- tipE (temperature-induced paralytic E): involved in, NAS PMID:10798390
- NAAT1 (Nutrient Amino Acid Transporter 1): involved in, IMP PMID:18718864
- CG1090 (uncharacterized protein): involved in, ISS
- Nckx30C (Nckx30C): involved in, IMP PMID:10545508

Genes annotated directly: involved in, IEA (12):
Nhe3 para CG5250 CG33310 Nhe1 nrv3 CG11703 Nhe2 nrv1 ppk19 nrv2 CG12106

Genes annotated directly: involved in, IBA (14):
CG31668, kumpel, Smvt, rumpel, CG31262, CG33124, CG32669, SLC5A11, bumpel, CG2187, CG5687, salt, CG10444, CG7720

Genes annotated directly: involved in, IEA; ISS (30):
- Nach (nach)
- ppk (pickpocket)
- ppk10 (pickpocket 10)
- ppk11 (pickpocket 11)
- ppk12 (pickpocket 12)
- ppk13 (pickpocket 13)
- ppk14 (pickpocket 14)
- ppk15 (pickpocket 15)
- ppk16 (pickpocket 16)
- ppk17 (pickpocket 17)
- ppk18 (pickpocket 18)
- ppk20 (pickpocket 20)
- ppk21 (pickpocket 21)
- ppk22 (pickpocket 22)
- ppk23 (pickpocket 23)
- ppk24 (pickpocket 24)
- ppk25 (pickpocket 25)
- ppk26 (pickpocket 26)
- ppk27 (pickpocket 27)
- ppk28 (pickpocket 28)
- ppk29 (pickpocket 29)
- ppk3 (pickpocket 3)
- ppk30 (pickpocket 30)
- ppk31 (pickpocket 31)
- ppk5 (pickpocket 5)
- ppk6 (pickpocket 6)
- ppk7 (pickpocket 7)
- ppk8 (pickpocket 8)
- ppk9 (pickpocket 9)
- rpk (ripped pocket)

Further genes annotated to more specific terms (47):
- Atpalpha (Na pump alpha subunit)
- bdg (bedraggled)
- blot (bloated tubules)
- Ca-alpha1T (Ca[2+]-channel protein alpha[[1]] subunit T)
- Calx (Na/Ca-exchange protein)
- CG10804 (uncharacterized protein)
- CG12061 (uncharacterized protein)
- CG12376 (uncharacterized protein)
- CG13223 (uncharacterized protein)
- CG13793 (uncharacterized protein)
- CG13794 (uncharacterized protein)
- CG13795 (uncharacterized protein)
- CG13796 (uncharacterized protein)
- CG14743 (uncharacterized protein)
- CG14744 (uncharacterized protein)
- CG15279 (uncharacterized protein)
- CG1698 (uncharacterized protein)
- CG17167 (uncharacterized protein)
- CG31904 (uncharacterized protein)
- CG33296 (uncharacterized protein)
- CG43066 (uncharacterized protein)
- CG4476 (uncharacterized protein)
- CG5348 (uncharacterized protein)
- CG8850 (uncharacterized protein)
- DAT (Dopamine transporter)
- dmGlut (Dietary and metabolic glutamate transporter)
- Gat (GABA transporter)
- GlyT (Glycine transporter)
- Ih (I[[h]] channel)
- ine (inebriated)
- Ir76b (Ionotropic receptor 76b)
- JYalpha (JYalpha)
- Letm1 (Leucine zipper and EF-hand containing transmembrane protein 1)
- List (Lithium-inducible SLC6 transporter)
- na (narrow abdomen)
- NaPi-III (Na[+]-dependent inorganic phosphate cotransporter type III)
- Ncc69
- Ndae1 (Na[+]-driven anion exchanger 1)
- Nha1 (Na[+]/H[+] hydrogen antiporter 1)
- Nha2 (Na[+]/H[+] hydrogen antiporter 2)
- NKCC
- Ntl (Neurotransmitter transporter-like)
- Recs1 (Recs1)
- SerT (Serotonin transporter)
- unc80 (uncoordinated 80)
- VGlut (Vesicular glutamate transporter)
- zyd (zydeco)

GO term: sodium ion transport
The directed movement of sodium ions (Na+) into, out of or within a cell, or between cells, by means of some agent such as a transporter or pore.
Identifier: GO:0006814
Synonyms: sodium transport
Parent terms: is a metal ion transport
Child terms with annotated genes: renal sodium ion transport (2); sodium ion transmembrane transport (97)
